Organism: Homo sapiens
Source: Enrichr library Azimuth 2023
Set type: marker genes of a cell type
Resource: https://azimuth.hubmapconsortium.org/

Genes (9):
- ASGR2 (asialoglycoprotein receptor 2)
- ERG (ETS transcription factor ERG)
- FEZF2 (FEZ family zinc finger 2)
- GFRA1 (GDNF family receptor alpha 1)
- LINC00922 (long independently transcribed non-coding RNA 922)
- LINGO2 (leucine rich repeat and Ig domain containing 2)
- RASAL2 (RAS protein activator like 2)
- SEMA6D (semaphorin 6D)
- SORCS1 (sortilin related VPS10 domain containing receptor 1)

Gene set: Motor Cortex-cluster-FEZF2+ ASGR2+ Layer 3-5 Glutamatergic Neuron
